Organism: Homo sapiens
Source: Enrichr library Rummagene signatures
Set type: gene sets mined from supplementary tables of open-access papers
Resource: https://rummagene.com/

Labelled up (174):
ACOX2, CDK5RAP1, HSF5, ATIC, ENC1, SKA2, MMD, ERCC6L, PIK3CG, CALM2, SLC6A15, OGA, HEATR1, CSGALNACT2, GCNT2, TMEM106B, ADAMTS5, GCK, LIMCH1, SMG1, GPATCH4, SMC4, IGF2BP3, MMRN2, SOAT1,
SMARCA2, RBMS1, MXRA7, LRP8, GLB1L, ASL, TARS1, PPARG, CDCA3, SYTL2, PSME2, EPHA2, MPHOSPH9, ZFYVE19, PTGFR, TMEM33, TMEM209, HAT1, NUP205, YWHAB, PRKCI, MAT2A, LAMB1, ATG4B, LAMC3,
STRA8, CPSF6, PARP8, MAPK1, TMEM64, ERP29, CSE1L, KRR1, LAPTM4B, RGS10, RPIA, UBR5, PHLDB2, ATP1B1, CFAP36, SIGIRR, PHLDA1, SAA2, B3GALT5, CMTM7, ZFR, HSD17B6, POLR3G, RASGRP3, PIK3IP1,
BMAL1, NDUFB4, SUCLA2, POP1, TYW1, ZWINT, CDCA7L, UGDH, FUT8, CDKN3, NT5C2, TYW1B, PSMD1, BZW1, TJP1, PDZD2, NFKBIZ, EVX2, NUF2, JADE1, KDELR2, LONRF2, OSGEPL1, KCNAB1, TBCE,
DCLRE1C, MLKL, STARD7, IFIT3, PNN, WWC1, SAA1, PDGFC, HMGA1, PRDX1, CENPF, FGG, AP1S3, SF3A3, SHC4, IL21R, GNG11, MRPS27, CD300LG, B4GALT6, SLC30A10, NEXN, FBXW8, BLM, HACD3,
MSMO1, OSMR, RECK, MACF1, APOE, JAK1, SLC6A9, MAPK9, PIK3R5, NGF, HEXA, PGD, PANX1, GSR, TXNRD1, IGF1, CCDC88A, CRY1, ADGRL2, SKAP2, CEP89, NPNT, CAVIN2, MMP19, FSTL1,
PSME1, RFTN1, EIF5, BDNF, PRC1, YWHAE, MTBP, MRPL33, RDH10, CYP20A1, RBMS2, SPARC, IDH1, ACYP2, PDLIM7, KITLG, TBC1D4, CDH11, ENO3, MAPRE2, LAMC1, SPRED1, DNA2, SOCS5

Set: PMC5342785-oncotarget-07-75874-s003.xlsx-Sheet1-Table S2 Significantly Down-Regulated And Up-Regulated Genes Within The NRF2 Network Genes Following The Different Immunotherapies P 0 05
Study: PMC5342785
